# HAUS4

Organism: Homo sapiens
Source: Enrichr library BioPlex 2017
Set type: proteins that physically interact with the named protein or belong to its complex
Resource: http://bioplex.hms.harvard.edu/

Genes (14):
- COG3 (component of oligomeric golgi complex 3)
- CCDC120 (coiled-coil domain containing 120)
- BSPRY (B-box and SPRY domain containing)
- TADA3 (transcriptional adaptor 3)
- EFHC1 (EF-hand domain containing 1)
- HAUS7 (HAUS augmin like complex subunit 7)
- SYCE3 (synaptonemal complex central element protein 3)
- DMD (dystrophin)
- PIK3R2 (phosphoinositide-3-kinase regulatory subunit 2)
- BMAL2 (basic helix-loop-helix ARNT like 2)
- AKAP17A (A-kinase anchoring protein 17A)
- CCDC59 (coiled-coil domain containing 59)
- ZNF223 (zinc finger protein 223)
- TXNDC11 (thioredoxin domain containing 11)
